# lung-brain developmental disorder

Organism: Mus musculus
Source: Alliance of Genome Resources disease annotations
Evidence codes: IEA electronic annotation

A syndrome characterized by early-onset respiratory distress, chronic hypoxemia, diffuse parenchymal lung abnormalities on chest imaging, and developmental delay, with speech and language development more severely affected, that has material basis in homozygous or compound heterozygous mutations in the TMEM63B gene on chromosome 6p21.

Associated genes (1):
- Tmem63b (transmembrane protein 63b): implicated via orthology, IEA based on TMEM63B (Hsa)

Identifier: DOID:0070804
Synonyms: LBDD
Parent terms: is a autosomal recessive disease; is a syndrome; is a lung disease; is a Developmental Disabilities
